Organism: Homo sapiens
Source: Harmonizome dataset Pathway Commons Protein-Protein Interactions
Set type: interacting protein
Association: protein-protein associations from low-throughput or high-throughput protein-protein interaction data
Measurement: association by data aggregation

Genes (90):
- ABCC3 (ATP binding cassette subfamily C member 3)
- ABHD16A (abhydrolase domain containing 16A, phospholipase)
- ACER3 (alkaline ceramidase 3)
- ACO2 (aconitase 2)
- ACTG1 (actin gamma 1)
- ACTG2 (actin gamma 2, smooth muscle)
- AGR2 (anterior gradient 2, protein disulphide isomerase family member)
- AIFM1 (apoptosis inducing factor mitochondria associated 1)
- ALDOA (aldolase, fructose-bisphosphate A)
- ANXA2 (annexin A2)
- ANXA6 (annexin A6)
- APRT (adenine phosphoribosyltransferase)
- ARAF (A-Raf proto-oncogene, serine/threonine kinase)
- ASS1 (argininosuccinate synthase 1)
- CAB39L (calcium binding protein 39 like)
- CAPN5 (calpain 5)
- CKAP4 (cytoskeleton associated protein 4)
- CKB (creatine kinase B)
- CLIC1 (CLIC family member 1)
- COPA (coat protein complex I subunit alpha)
- CTSB (cathepsin B)
- CUTA (cutA divalent cation tolerance homolog)
- DDX47 (DEAD-box helicase 47)
- DES (desmin)
- EEF1G (eukaryotic translation elongation factor 1 gamma)
- EEF2 (eukaryotic translation elongation factor 2)
- EGFR (epidermal growth factor receptor)
- EIF2A (eukaryotic translation initiation factor 2A)
- ELAVL1 (ELAV like RNA binding protein 1)
- ELP6 (elongator acetyltransferase complex subunit 6)
- EXOC3 (exocyst complex component 3)
- FBXO32 (F-box protein 32)
- FCGBP (Fc gamma binding protein)
- FLNB (filamin B)
- FLNC (filamin C)
- FYN (FYN proto-oncogene, Src family tyrosine kinase)
- GABARAP (GABA type A receptor-associated protein)
- GSTP1 (glutathione S-transferase pi 1)
- HSD17B3 (hydroxysteroid 17-beta dehydrogenase 3)
- IGKC (immunoglobulin kappa constant)
- IL20RA (interleukin 20 receptor subunit alpha)
- ITCH (itchy E3 ubiquitin protein ligase)
- LGALS4 (galectin 4)
- LYN (LYN proto-oncogene, Src family tyrosine kinase)
- MAP2K6 (mitogen-activated protein kinase kinase 6)
- MLH1 (mutL homolog 1)
- MUC2 (mucin 2, oligomeric mucus/gel-forming)
- MYL6 (myosin light chain 6)
- NCF4 (neutrophil cytosolic factor 4)
- NDRG1 (N-myc downstream regulated 1)
- NDUFS8 (NADH:ubiquinone oxidoreductase core subunit S8)
- NEDD4 (NEDD4 E3 ubiquitin protein ligase)
- NEDD4L (NEDD4 like E3 ubiquitin protein ligase)
- NONO (non-POU domain containing octamer binding)
- NRF1 (nuclear respiratory factor 1)
- NT5C3B (5'-nucleotidase, cytosolic IIIB)
- PARP12 (poly(ADP-ribose) polymerase family member 12)
- PARVA (parvin alpha)
- PLPP2 (phospholipid phosphatase 2)
- PMS2 (PMS1 homolog 2, mismatch repair system component)
- PTEN (phosphatase and tensin homolog)
- PTGDS (prostaglandin D2 synthase)
- PTP4A2 (protein tyrosine phosphatase 4A2)
- PTPRH (protein tyrosine phosphatase receptor type H)
- RAD23B (RAD23 nucleotide excision repair protein B)
- RAPGEFL1 (Rap guanine nucleotide exchange factor like 1)
- RPS16 (ribosomal protein S16)
- RPS2 (ribosomal protein S2)
- RPS5 (ribosomal protein S5)
- RRBP1 (ribosome binding protein 1)
- SEC61A1 (SEC61 translocon subunit alpha 1)
- SELENBP1 (selenium binding protein 1)
- SERPINF1 (serpin family F member 1)
- SLC11A2 (solute carrier family 11 member 2)
- SLC25A23 (solute carrier family 25 member 23)
- SMURF1 (SMAD specific E3 ubiquitin protein ligase 1)
- SPTAN1 (spectrin alpha, non-erythrocytic 1)
- SQSTM1 (sequestosome 1)
- SRC (SRC proto-oncogene, non-receptor tyrosine kinase)
- STAP2 (signal transducing adaptor family member 2)
- TAGLN (transgelin)
- TMSB4X (thymosin beta 4 X-linked)
- TPRG1L (tumor protein p63 regulated 1 like)
- TRIM23 (tripartite motif containing 23)
- TXN2 (thioredoxin 2)
- UBC (ubiquitin C)
- VAMP8 (vesicle associated membrane protein 8)
- VPS51 (VPS51 subunit of GARP complex)
- WWP2 (WW domain containing E3 ubiquitin protein ligase 2)
- ZER1 (zyg-11 related cell cycle regulator)

Gene set: NDFIP2
Nedd4 family interacting protein 2.  (NCBI Entrez Gene Database, 54602)
Link: http://www.ncbi.nlm.nih.gov/gene/54602
